# centrosome

Organism: Homo sapiens
Source: Harmonizome dataset GO Cellular Component Annotations 2015
Set type: cellular component

A structure comprised of a core structure (in most organisms, a pair of centrioles) and peripheral material from which a microtubule-based structure, such as a spindle apparatus, is organized. Centrosomes occur close to the nucleus during interphase in many eukaryotic cells, though in animal cells it changes continually during the cell-division cycle. (Gene Ontology, GO_0005813)

Genes (386):
AAAS, AATF, ACTR1A, ACTR1B, AHI1, AKAP9, ALMS1, ALS2, ANKRD26, APC, APEX1, ARHGEF10, ARL2, ARL2BP, ARL3, ATP6V0D1, ATP6V1D, AUNIP, AURKA, AURKB, AURKC, AXIN2, B9D1, B9D2, BBS1,
BBS4, BBS7, BCL2L1, BICDL1, BLOC1S2, BRCA2, BRSK1, BRSK2, C10orf90, C2CD3, CAMK2N2, CAMSAP2, CAMSAP3, CAPRIN2, CCDC14, CCDC15, CCDC28B, CCDC61, CCDC77, CCDC8, CCDC85B, CCNB1, CCNB2, CCP110, CCSAP,
CCT4, CCT5, CCT8, CDC14A, CDC16, CDC20, CDC25B, CDC27, CDC45, CDK1, CDK2, CDK5RAP2, CDK5RAP3, CDK6, CDKL2, CEP112, CEP120, CEP126, CEP131, CEP135, CEP152, CEP162, CEP164, CEP170, CEP20,
CEP250, CEP290, CEP295, CEP350, CEP41, CEP43, CEP44, CEP55, CEP57, CEP63, CEP68, CEP70, CEP72, CEP76, CEP78, CEP85, CEP85L, CEP89, CEP95, CEP97, CETN1, CETN2, CETN3, CHD3, CHD4,
CHEK1, CIB1, CKAP2, CKAP2L, CKAP5, CLASP1, CLIC4, CLIP1, CNTRL, CNTROB, COP1, CPAP, CROCC, CSNK1A1, CSNK1D, CSPP1, CTAG2, CTDP1, CTNNB1, CUL7, CYLD, DCAF12, DCLRE1B, DCTN1, DCTN2,
DCTN3, DCTN4, DCTN5, DCTN6, DDAH2, DHX9, DIS3L, DISC1, DLGAP5, DPF2, DTL, DYNC1H1, DYNC1I2, DYNC1LI1, DYNC1LI2, DYNLL1, DYNLL2, DYNLRB1, DZIP1, ECPAS, EFHC1, ELL2, ERCC6L, ESPL1, EYA2,
EYA3, FAM161A, FBF1, FBXL7, FBXW11, FEZ1, G6PD, GEN1, GNAI1, GNAI2, GNAI3, GSK3B, HARBI1, HASPIN, HAUS1, HAUS2, HAUS3, HAUS4, HAUS5, HAUS6, HAUS7, HAUS8, HEPACAM2, HOOK2, HOOK3,
HSCB, HYLS1, ID2, IFT140, IFT20, IFT22, IFT25, IFT27, IFT38, IFT46, IFT54, IFT56, IFT57, IFT74, IFT80, IFT81, IQCB1, IST1, ITSN2, JTB, KATNA1, KATNB1, KIAA0586, KIAA0753, KIF13A,
KIF15, KIF20B, KIF23, KIF2A, KIF3A, KIF3B, KIFAP3, KIFC3, KIZ, KLHL21, KLHL22, LRRC45, LRRCC1, LZTS2, MAD1L1, MAF1, MAK, MAP10, MAP3K11, MAP7D3, MAPKAPK2, MAPRE1, MARCKS, MARK4, MASTL,
MBNL1, MCM3, MDH1, MEAF6, MED12, MIB1, MKKS, MKS1, MPHOSPH9, MPLKIP, MTUS2, MVB12A, MYCBP, MYO18B, MZT1, MZT2A, MZT2B, NCAPG, NDE1, NDEL1, NDN, NDRG1, NDRG2, NEDD1, NEK1,
NEK2, NFE2L2, NHERF1, NIN, NIT2, NME7, NPHP4, NPM1, NUBP2, NUDT21, NUP107, OBSL1, ODF2, ODF2L, OFD1, OLA1, ORC2, PAFAH1B1, PCGF5, PCM1, PCNA, PCNT, PDE4D, PDE4DIP, PIBF1,
PKHD1, PKN2, PLEKHA7, PLK1, PLK2, PLK3, PLK4, POC1A, POC1B, POC5, POLR3H, PPP1R12A, PPP1R42, PPP2R3C, PPP4R2, PRKACA, PRKACB, PRKAR2A, PRKAR2B, PROCR, PSEN1, PSEN2, PSMA1, PSMB5, RAB11FIP3,
RAB6C, RAB8A, RABGAP1, RABL6, RAD51D, RAP1GAP2, RAPSN, RGCC, RGS14, RIC8B, RILPL1, RILPL2, RITA1, RMDN1, RNF19A, ROCK2, RPGR, RPGRIP1L, RPL32, SASS6, SCLT1, SDCCAG8, SGO1, SIRT2, SKI,
SLAIN2, SLC16A1, SLC1A4, SLF1, SMAD4, SNAP29, SNX10, SORBS1, SPAST, SPATC1, SPICE1, SPMIP4, SSNA1, STIL, STK26, SYTL4, TACC3, TBC1D31, TBCCD1, TCEA2, TCHP, TCP1, TFAP2A, TMEM67, TNFAIP3,
TOPBP1, TPGS1, TRAF5, TSEN2, TSPYL2, TTC19, TTC28, TTC8, TTI2, TTLL5, TUBG1, TUBGCP2, TUBGCP3, TUBGCP4, TUBGCP5, TUBGCP6, TXNDC9, UBR4, UNC119, USP2, USP20, USP33, UXT, VPS37A, VPS4A,
VPS4B, WDR35, WRAP73, WRN, XRCC2, XRCC4, ZFYVE19, ZFYVE26, ZNF12, ZNF274, ZNF322

Link: http://amigo.geneontology.org/amigo/term/GO:0005813
